Organism: Pan troglodytes
Source: singleCellBase
Tissue: Brain

Markers, PMID 32424074 (34):
ACTN1, ADORA2A, ANO3, ARPP19, ARPP21, CA12, CALB1, CBLN1, CHGB, CPLX2, DRD2, GABRA6, GAD1, GAD2, GPR6, HPCA, LMO7, MBP, PCDH8, PCP4, PENK, PKIB, PTPN5, RBFOX3, RELN,
RTN1, SATB2, SLC17A7, SLC32A1, SYT1, SYT4, TAC1, TIAM1, VSNL1

Markers, PMID 32424074 (19):
- ARPP21 (cAMP regulated phosphoprotein 21)
- BAIAP2 (BAR/IMD domain containing adaptor protein 2)
- CHN1 (chimerin 1)
- ENC1 (ectodermal-neural cortex 1)
- FBXW7 (F-box and WD repeat domain containing 7)
- LMO7 (LIM domain 7)
- MBP (myelin basic protein)
- NECAB2 (N-terminal EF-hand calcium binding protein 2)
- NEUROD1 (neuronal differentiation 1)
- NPTX1 (neuronal pentraxin 1)
- OLFM1 (olfactomedin 1)
- PCDH8 (protocadherin 8)
- PCP4 (Purkinje cell protein 4)
- PHYHIP (phytanoyl-CoA 2-hydroxylase interacting protein)
- SATB2 (SATB homeobox 2)
- SLC117A7
- SLC17A7 (solute carrier family 17 member 7)
- SYT7 (synaptotagmin 7)
- TIAM1 (TIAM Rac1 associated GEF 1)

Markers, PMID 32424074 (36):
- ARL4C (ADP ribosylation factor like GTPase 4C)
- CALB1 (calbindin 1)
- CALB2 (calbindin 2)
- CCK (cholecystokinin)
- CENPS-CORT
- CRABP1 (cellular retinoic acid binding protein 1)
- CXCL14 (C-X-C motif chemokine ligand 14)
- DNER (delta/notch like EGF repeat containing)
- ELAVL2 (ELAV like RNA binding protein 2)
- GAD1 (glutamate decarboxylase 1)
- GAD2 (glutamate decarboxylase 2)
- GNAS (GNAS complex locus)
- GRIA3 (glutamate ionotropic receptor AMPA type subunit 3)
- HOMER3 (homer scaffold protein 3)
- KCNMA1 (potassium calcium-activated channel subfamily M alpha 1)
- LMO7 (LIM domain 7)
- MBP (myelin basic protein)
- NECAB2 (N-terminal EF-hand calcium binding protein 2)
- NPY (neuropeptide Y)
- PCDH8 (protocadherin 8)
- PCP4 (Purkinje cell protein 4)
- PDGFRA (platelet derived growth factor receptor alpha)
- PENK (proenkephalin)
- PVALB (parvalbumin)
- RELN (reelin)
- SLC117A7
- SLC17A7 (solute carrier family 17 member 7)
- SLC32A1 (solute carrier family 32 member 1)
- SLC6A1 (solute carrier family 6 member 1)
- SNTG1 (syntrophin gamma 1)
- SST (somatostatin)
- TAC1 (tachykinin precursor 1)
- TAC3 (tachykinin precursor 3)
- TIAM1 (TIAM Rac1 associated GEF 1)
- VCAN (versican)
- ZNF385D (zinc finger protein 385D)

Markers, PMID 32424074 (5):
- PCDH8 (protocadherin 8)
- PENK (proenkephalin)
- DRD2 (dopamine receptor D2)
- TAC1 (tachykinin precursor 1)
- ADORA2A (adenosine A2a receptor)

Cell type: Neural cells, Brain
Subtypes: Neuronal cells; Excitatory neurons; Inhibitory neurons; Spindle neurons
Papers: Single-cell-resolution transcriptome map of Human, chimpanzee, bonobo, and macaque brains
